RBPJ (recombination signal binding protein for immunoglobulin kappa J region)
Homo sapiens, ChEA3 tissue library, retina

Content: genes co-expressed with the factor in samples of this tissue

Co-expressed genes (300):
SLC25A36, MAP3K7, CNOT6, SUPT20H, TTC14, PNISR, CGGBP1, CCDC14, NSD3, TIA1, HNRNPDL, EIF4G2, TRMT13, TNKS, FNBP1L, CCNI, SESTD1, ANAPC4, SF3B1, FAM76B, UBXN7, DCAF12, ZNF300, CLK1, DMTF1,
SRSF11, VASH2, CCNT2, SNAPC3, HNRNPK, UHRF2, SPIN1, ZNF84, H3-3A, ZNF22, ZNF117, NAA16, SENP7, WDR48, TSTD2, PTMA, CCDC112, ARGLU1, HECTD2, PCGF3, ZNF251, ZBTB26, U2SURP, PANK3, PCDHB15,
MED23, SFPQ, SMARCAD1, MAP4K4, HNRNPH1, SOX4, ANKRD49, ZC3H11A, ZC2HC1A, MSL2, ING3, BEND7, TFDP2, HNRNPA3, NKTR, KIAA0408, NREP, SIRT1, DCP1A, WDR19, ZRANB2, RBM25, C14orf39, RSRC2, CCDC34,
C9orf72, MARCKS, MEX3A, TIAL1, MTF2, CREB1, RNF38, AADAT, SREK1, DCTN4, PRPF39, KLF12, PBRM1, TRIM24, ARL5B, ANKRD10, HDAC2, TMEM218, ZSCAN9, RP11-266L9.6, PPWD1, CCDC39, EPC2, RCOR3, CREBZF,
DACH1, DHX36, GTF2IP1, RBM17, C2CD5, MAPK8, MTERF2, PRP4K, MARCHF6, GPM6A, NEK3, TRIM71, CELF1, CCT6A3P, MOB1B, CXXC4, SH3YL1, RBM8A, GOLGA6L9, LRRCC1, PURG, SMARCA5, GSK3B, HMGB1, ZNF697,
PDE7A, FAM117B, NSUN6, ZNF140, UBE2D1, KMT5B, ZNF664, CCDC82, CRACD, RBM5, TUBE1, LUC7L3, UBXN2B, TSC1, CIBAR1, TMTC2, MBTD1, ZIC3, PHF20L1, PGAP1, EMSY, FNBP4, SOX2, TARDBP, ZFP62,
ERV3-1, RAD21, RBBP4, KLHL7, ZBTB39, NHLRC3, NPR2, RNPC3, MLLT10, CLDND1, NWD2, PPIEL, USPL1, TDG, TRA2A, UBTD2, MYB, FUBP1, C2orf68, OGA, AIF1L, GTF2IP4, TIPRL, STMN1, YTHDC1,
SRSF5, ARHGAP21, FAM13B, SOS2, STOX2, SPAST, SET, MYEF2, EIF4A2, DAAM1, THAP2, WASF1, RGS17, NR2C1, HNRNPR, POU3F2, ZNF711, SORCS1, INTS8, ZIC2, KLHL23, E2F5, BACH2, EFCAB7, PHC1,
TCERG1, KIDINS220, NES, LRRTM2, TRIM45, TCAF1, FBXO11, ZIC5, ZNF318, C8orf44, SRSF10, GRIP1, CCDC88A, BCLAF1, LRRN3, PTPRD, TMTC4, ZBTB5, ADGRL2, ZBTB10, ZFC3H1, EZH2, ARK2C, PAX6, MED28,
HNRNPA2B1, WSB1, MSANTD3-TMEFF1, SLC25A27, GABPB1, MOB3B, EML4, UPF3A, KCTD3, PUM2, MBD4, MASP2, GTF2I, TCF12, GLI3, EPC1, CYP2R1, PHF10, SH3GLB1, LGR4, CIB4, RP4-635E18.9, CBLB, DYNC1I2, SCN3A,
PTPRZ1, POGZ, NCAM1, NAALAD2, ARHGEF7, CDK19, ADGRA3, SRSF3, TRAPPC11, NFYA, PRKAB2, ZNF189, YPEL1, CSRNP2, MMD, SULT1C4, BTF3L4, PDS5B, DPY19L2, NBPF12, PRPF38B, DPY19L3, XPR1, UBR5, ASCL1,
LDLRAD3, ZBTB18, CCDC174, LZTFL1, SUDS3, STX7, STON1, HP1BP3, ZC3H13, NUDT11, CCP110, CELF2, MSL1, TMEM169, BHLHE22, CEP170, PRDM1, PLXNC1, MEAF6, ZKSCAN7, HNRNPU, KDM3A, TMEM260, SYNCRIP, ZNF738
